# cranial skeletal system development

Organism: Mus musculus
Source: Gene Ontology annotations
Aspect: biological process
Evidence codes: IDA direct assay; IEA electronic annotation; IGI genetic interaction; IMP mutant phenotype; ISO sequence orthology; ISS sequence or structural similarity

The process whose specific outcome is the progression of a cranial skeletal system over time, from its formation to the mature structure. The cranial skeletal system is the skeletal subdivision of the head, and includes the skull (cranium plus mandible), pharyngeal and/or hyoid apparatus.

Genes annotated directly (25):
- Ext1 (exostosin glycosyltransferase 1): acts upstream of or within, IMP PMID:28445472
- Trp63 (transformation related protein 63): acts upstream of or within, IMP PMID:25503409
- Ednra (endothelin receptor type A): involved in, IMP PMID:17294360; IDA PMID:18199583; IMP PMID:18199583; IMP PMID:19185569
- Lrp2 (low density lipoprotein receptor-related protein 2): acts upstream of or within, IMP PMID:34463328
- Sh3pxd2b (SH3 and PX domains 2B): involved in, IMP PMID:27711054
- Cplane2 (ciliogenesis and planar polarity effector 2): acts upstream of or within, IMP PMID:29038301
- Cep55 (centrosomal protein 55): involved in, ISS; ISO
- Arl15 (ADP-ribosylation factor-like 15): acts upstream of or within, IMP PMID:37773757
- Zic3 (zinc finger protein of the cerebellum 3): involved in, IMP PMID:17127413
- Ric1 (RAB6A GEF complex partner 1): involved in, ISO
- B3glct (beta-3-glucosyltransferase): acts upstream of or within, IMP PMID:31600785
- Foxe1 (forkhead box E1): involved in, IMP PMID:21177256
- Tgfb2 (transforming growth factor, beta 2): involved in, IMP PMID:9217007; IEA
- Crkl (Crk like proto-oncogene, adaptor protein): acts upstream of or within, IMP PMID:25565927
- Nog (noggin): involved in, IGI with Nog (part of forebrain development) PMID:12397106; IGI with Chrd (part of forebrain development) PMID:12397106
- Gnaq (guanine nucleotide binding protein, alpha q polypeptide): involved in, IGI with Gna11 PMID:18199583; IGI with Gnaq PMID:18199583
- Tbx1 (T-box 1): involved in, IGI with Chrd PMID:19247433
- Irf6 (interferon regulatory factor 6): acts upstream of or within, IMP PMID:17041601
- Gna11 (guanine nucleotide binding protein, alpha 11): involved in, IGI with Gna11 PMID:18199583; IGI with Gnaq PMID:18199583
- Ctnnb1 (catenin beta 1): involved in, IMP (happens during embryo development) PMID:11262227
- Chrd (chordin): involved in, IGI with Nog (part of forebrain development) PMID:12397106; IGI with Chrd (part of forebrain development) PMID:12397106; IGI with Nog PMID:19247433
- Fgfr2 (fibroblast growth factor receptor 2): involved in, IEA
- Colec10 (collectin sub-family member 10): involved in, IEA; ISO
- Gusb (glucuronidase, beta): acts upstream of or within, IMP PMID:36355797
- Dph5 (diphthamide biosynthesis 5): acts upstream of or within, IMP PMID:35482014

Further genes annotated to more specific terms (62):
Foxn3 Tgfbr1 Nodal Rdh10 Insig2 Med12 Smad3 Slc39a3 Megf8 Prrx2 Tgfb3 Tgfb1 Rab23 Mmp14 Twist2 Pdgfra Gas1 Tbx15 Tfap2a Wdr19 Gnas Six2 Setd2 Frem1 Eif4a3
Neurog1 Ift140 Twist1 Slc39a1 Prrx1 Pax5 Bmp4 Hoxa1 Mef2c Tulp3 Six4 Irx5 Eif4a3l2 Foxc2 Ndst1 Lhx1 Tifab Wnt9b Tgfbr2 Smad2 Insig1 Grhl2 Eif4a3l1 Chst11 Gli3
Six1 Mmp16 Mthfd1l Msx2 Fuz Tmem107 Runx2 Nipbl Fgf4 Hoxa2 Fgf8 Dlx2

Identifier: GO:1904888
Parent terms: is a animal gross anatomical part developmental process
Child terms with annotated genes: embryonic cranial skeleton morphogenesis (53); craniofacial suture morphogenesis (18)
